Compound: GW837331X
Species: Homo sapiens
Database: DSigDB
Evidence: kinase inhibitor profiling, GSK panel

Targets (1):
- NEK9 (NIMA related kinase 9): 13.87% of control activity at 1uM
